Organism: Bos taurus
Source: Gene Ontology annotations
Aspect: biological process
Evidence codes: IEA electronic annotation

Genes annotated directly: involved in, IEA (4):
- TRIM72 (tripartite motif containing 72)
- ATP2A2 (ATPase sarcoplasmic/endoplasmic reticulum Ca2+ transporting 2)
- MYH6 (myosin heavy chain 6)
- MYH15 (myosin heavy chain 15)

Further genes annotated to more specific terms (99):
SULF1 TNNT3 TPCN2 SCN1B SULF2 TMOD4 MYH8 STAC3 GLRA1 MYH4 MYLK2 KCNJ2 KBTBD13 CACNA1S KCNJ5 TNNT2 PIK3CA CHRNB1 TNNI3 MYOZ1 CALD1 GAA SCN4B CHRNG TMOD1
PVALB CLCN1 GSN EDNRB TNNI1 TCAP TNNC1 PTGER3 SCN11A SCN2B MYOG CACNA2D1 MYH14 HTR7 MYL1 ANK2 SCN5A HTR1D FKBP1A MYL11 RYR2 CHRNA1 KCNQ1 TNNT1 MYH2
P2RY1 MYOZ2 KCNA5 A0AAF6ZA83 ATP2B4 RYR1 MYLK SCN3B ACTN3 EDN2 NEUROG1 IGF1 P2RX4 CHRNE EDN1 VPS54 GRK2 ROCK2 TPM2 MYL12A ATP1B1 MYH1 MYL3 TPM1 KCNMA1
MB MYH7 ASB2 SYNM KCNH2 JSRP1 TMOD2 HTR2B CTF1 SNTA1 CFLAR MYOC STAC CSRP3 EDNRA TIFAB GATM FKBP1B CHRND MYL2 TPM3 SCN1A SOD1 TMOD3

GO term: muscle system process
An organ system process carried out at the level of a muscle. Muscle tissue is composed of contractile cells or fibers.
Identifier: GO:0003012
Parent terms: is a system process
Child terms with annotated genes: muscle contraction (83); muscle hypertrophy (5); muscle adaptation (9); relaxation of muscle (11)
